glutathione metabolic process
Danio rerio, ZFIN single-gene phenotypes, by affected structure or process

The chemical reactions and pathways involving glutathione, the tripeptide glutamylcysteinylglycine, which acts as a coenzyme for some enzymes and as an antioxidant in the protection of sulfhydryl groups in enzymes and other proteins; it has a specific role in the reduction of hydrogen peroxide (H2O2) and oxidized ascorbate, and it participates in the gamma-glutamyl cycle.

Identifier: GO:0006749
Synonyms: glutathione metabolism
Parent terms: is a modified amino acid metabolic process; is a sulfur compound metabolic process
Aspect: biological process

Genes whose perturbation gives this phenotype (1):
- fdx1b (ferredoxin 1b): (process quality) fdx1b<uob205/uob205> ZDB-PUB-180930-1
